# acute promyelocytic leukemia cell

Organism: Homo sapiens
Source: Harmonizome dataset TISSUES Curated Tissue Protein Expression Evidence Scores
Set type: tissue
Association: protein-tissue associations by integrating evidence from manual literature curation
Measurement: association by literature curation

A subtype of acute myelogenous leukemia (AML), a cancer of the blood and bone marrow. In APL, there is an abnormal accumulation of immature granulocytes called promyelocytes. (BRENDA Tissue and Enzyme Source Ontology, BTO_0004585)

Genes (35):
VASP, HTATSF1, MLST8, BCAP31, PPAN-P2RY11, LGALS1, HMGN3, CCDC85B, CACYBP, TRPM2, MRPL16, CD33, CKS1B, DYRK1A, DESI2, CD14, ZNF706, LYAR, IER2, MPC1, SSU72, ACOT13, P2RY11, MLX, SCARB1,
LY6E, TMCO1, CHMP5, POMP, PTPMT1, MYC, EGLN1, PHACTR3, PRG2, OS9
